# glutathione transmembrane transport

Organism: Escherichia coli K-12
Source: Gene Ontology annotations
Aspect: biological process
Evidence codes: EXP inferred from experiment; IDA direct assay; IEA electronic annotation; NAS non-traceable author statement

A process in which glutathione is transported across a membrane.

Genes annotated directly (5):
- gsiD (glutathione ABC transporter membrane subunit GsiD): acts upstream of or within, EXP PMID:16109926
- cydD (heme ABC transporter subunit CydD): involved in, IDA PMID:16040611; NAS PMID:16040611
- cydC (heme ABC transporter subunit CydC): involved in, IDA PMID:16040611; NAS PMID:16040611; IEA
- gsiC (glutathione ABC transporter membrane subunit GsiC): acts upstream of or within, EXP PMID:16109926
- gsiA (glutathione ABC transporter ATP binding subunit GsiA): acts upstream of or within, EXP PMID:16109926

Complexes and other annotated entities (2):
- Glutathione ABC transporter complex: involved in, IEA
- Glutathione/cysteine ABC exporter complex: involved in, NAS PMID:16040611

Identifier: GO:0034775
Synonyms: glutathione membrane transport; transmembrane glutathione transport
Parent terms: is a glutathione transport; is a tripeptide transmembrane transport
